# RRM1-AS1

Organism: Homo sapiens
Source: Enrichr library lncHUB lncRNA Co-Expression
Set type: genes whose expression correlates most with the named gene across public RNA-seq samples
Resource: https://amp.pharm.mssm.edu/lnchub/

Genes (100):
ANP32B, ASF1B, AURKB, BIRC5, CCNA2, CCNB1, CCNB2, CDC20, CDC25C, CDC45, CDCA5, CDK1, CDKN3, CENPE, CENPH, CENPI, CENPU, CEP55, CHAF1A, CHAF1B, CHEK1, CKAP2L, DEPDC1, DLGAP5, DNAJC9,
DSN1, DTL, E2F7, EXO1, EZH2, FAM111B, FANCI, FBXO5, FEN1, GINS1, GINS2, GMPS, H2AZ1, HAT1, HMMR, KIF11, KIF15, KIF18A, KIF23, KIF2C, KIF4A, KIF4B, KIFC1, LMNB1, LRR1,
MAD2L1, MCM10, MCM2, MCM3, MCM4, MCM6, MELK, MND1, MTFR2, NCAPG, NCAPG2, NCAPH, NDC80, NEK2, NUF2, NUP37, NUSAP1, OIP5, PBK, PCLAF, PCNA, PLK4, POLA2, POLE2, POLE3,
PRC1, RACGAP1, RFC2, RFC4, RRM1, RRM2, RUMY1, RUMY2, RUMY3, RUMY4, SGO2, SKA1, SPC25, SSRP1, TCF19, TK1, TPX2, TRIM59, TTK, UBE2T, UHRF1, VRK1, WDR76, ZWILCH, ZWINT
